Organism: Homo sapiens
Source: miEAA, GO Annotations indirect mature

microRNAs (19):
hsa-miR-1266-3p, hsa-miR-31-3p, hsa-miR-4307, hsa-miR-29a-3p, hsa-miR-6738-3p, hsa-miR-138-5p, hsa-miR-3074-5p, hsa-miR-4793-3p, hsa-miR-544a, hsa-miR-1-3p, hsa-miR-155-5p, hsa-miR-367-5p, hsa-miR-767-5p, hsa-miR-148b-3p, hsa-miR-4464, hsa-miR-181a-5p, hsa-let-7b-5p, hsa-miR-3130-3p, hsa-miR-7152-5p

microRNA set: low-density lipoprotein particle mediated signaling (GO:0055096)
